Phenotype: regulation of circadian sleep/wake cycle, sleep
Species: Danio rerio
Database: ZFIN single-gene phenotypes, by affected structure or process
Description: Any process that modulates the frequency, rate or extent of sleep; a readily reversible state of reduced awareness and metabolic activity that occurs periodically in many animals.
Identifier: GO:0045187
Synonyms: regulation of sleep
Parent terms: is a regulation of circadian sleep/wake cycle
Regulates: regulates circadian sleep/wake cycle, sleep
Aspect: biological process

Genes whose perturbation gives this phenotype (1):
- kcnh4a (potassium voltage-gated channel subfamily H member 4a): (decreased process quality) kcnh4a<biu8/biu8> ZDB-PUB-151002-1
